GO term: phosphatidylinositol N-acetylglucosaminyltransferase activity
Species: Candida parapsilosis CDC317
Database: Gene Ontology annotations
Description: Catalysis of the reaction: UDP-N-acetyl-D-glucosamine + phosphatidylinositol = UDP + N-acetyl-D-glucosaminylphosphatidylinositol.
Identifier: GO:0017176
Parent terms: is a acetylglucosaminyltransferase activity
Aspect: molecular function
Evidence codes: IEA electronic annotation

Genes annotated directly (1):
- GPI1 (phosphatidylinositol N-acetylglucosaminyltransferase): enables, IEA
